positive regulation of lipid storage (GO:0010884)
Drosophila melanogaster, FlyEnrichr library GO Biological Process 2018

Set type: genes annotated to a Gene Ontology biological process

Genes (10):
Acsl Akt bmm FarO InR Lsd-2 Pi3K92E Seipin SERCA spidey
